Organism: Rattus norvegicus
Source: Gene Ontology annotations
Aspect: molecular function
Evidence codes: EXP inferred from experiment; IBA biological aspect of ancestor; IEA electronic annotation; ISO sequence orthology; ISS sequence or structural similarity

Genes annotated directly (2):
- Dars1 (aspartyl-tRNA synthetase 1): enables, EXP PMID:2642907; IEA; IBA; ISO
- Dars2 (aspartyl-tRNA synthetase 2 (mitochondrial)): enables, IEA; ISS; IBA; ISO

GO term: aspartate-tRNA ligase activity
Catalysis of the reaction: ATP + L-aspartate + tRNA(Asp) = AMP + diphosphate + L-aspartyl-tRNA(Asp).
Identifier: GO:0004815
Synonyms: aspartyl-tRNA synthetase activity
Parent terms: is a aminoacyl-tRNA ligase activity
